negative regulation of mast cell apoptotic process (GO:0033026)
Mus musculus, miEAA, GO Annotations indirect mature

microRNAs (14):
- mmu-miR-5101
- mmu-miR-135a-2-3p
- mmu-miR-324-3p
- mmu-miR-467g
- mmu-miR-34b-5p
- mmu-miR-466l-3p
- mmu-miR-297b-3p
- mmu-miR-466e-3p
- mmu-miR-466d-3p
- mmu-miR-24-3p
- mmu-miR-3095-5p
- mmu-miR-466a-3p
- mmu-miR-26a-5p
- mmu-miR-208a-5p
